Organism: Mus musculus
Source: Alliance of Genome Resources curated wild-type expression
Aspect: anatomical structure

Genes expressed here (1):
- Cdh2 (cadherin 2): (TS23, RNA in situ) PMID:21267068

Structure: C5 annulus fibrosus
Identifier: EMAPA:19430
Parent terms: is a annulus fibrosus; part of C5 intervertebral disc
